tetrahydrofolate metabolic process (GO:0046653)
Danio rerio, FishEnrichr library GO Biological Process 2018

Set type: genes annotated to a Gene Ontology biological process

Genes (10):
atp5if1a atp5if1b mthfr dhfr ovca2 zgc:153031 mthfd2 mthfs mthfd2l mthfd1a
